Resting T cell, Skin, Cutaneous T cell lymphoma
Homo sapiens, CellMarker 2.0

Papers: Multimodal single-cell analysis of cutaneous T-cell lymphoma reveals distinct subclonal tissue-dependent signatures. Blood 2021 (PMID 34232982)
Tissue: Skin
Condition: Cutaneous T cell lymphoma

Marker genes (2):
- SELL (selectin L): experiment (PMID 34232982)
- TCF7 (transcription factor 7): experiment (PMID 34232982)
